# SBF2

Organism: Homo sapiens
Source: miEAA, NPInter mature

microRNAs (13):
- hsa-miR-449b-3p
- hsa-miR-219a-5p
- hsa-miR-92a-1-5p
- hsa-miR-1323
- hsa-miR-92b-3p
- hsa-miR-217-5p
- hsa-miR-367-3p
- hsa-miR-497-3p
- hsa-miR-132-3p
- hsa-miR-212-5p
- hsa-miR-374b-3p
- hsa-miR-578
- hsa-miR-548o-3p
